Gene group: Prokineticin receptors (PROKR)
Species: Homo sapiens
Database: HGNC gene groups
Description: The prokineticin receptor is a G protein-coupled receptor which binds the peptide hormone prokineticin. There are two variants each encoded by a different gene ( PROKR1, PROKR2 ). These receptors mediate gastrointestinal smooth muscle contraction and angiogenesis.
Identifier: HGNC group 216
Parent terms: subgroup of G protein-coupled receptors, Class A rhodopsin-like

Members (2):
- PROKR1 (prokineticin receptor 1)
- PROKR2 (prokineticin receptor 2)
